# saliva secretion

Organism: Sus scrofa
Source: Gene Ontology annotations
Aspect: biological process
Evidence codes: IEA electronic annotation

The regulated release of saliva from the salivary glands. In man, the saliva is a turbid and slightly viscous fluid, generally of an alkaline reaction, and is secreted by the parotid, submaxillary, and sublingual glands. In the mouth the saliva is mixed with the secretion from the buccal glands. In man and many animals, saliva is an important digestive fluid on account of the presence of the peculiar enzyme, ptyalin.

Genes annotated directly (3):
- CHRM3 (cholinergic receptor muscarinic 3): involved in, IEA
- SLC4A9 (solute carrier family 4 member 9): involved in, IEA
- CHRM1 (cholinergic receptor muscarinic 1): involved in, IEA

Identifier: GO:0046541
Synonyms: salivation
Parent terms: is a body fluid secretion; is a digestive system process; is a secretion by tissue
